# Oesophageal progenitor cell, Esophagus

Organism: Mus musculus
Source: CellMarker 2.0
Tissue: Esophagus
Condition: normal

Marker genes (1):
- Cd24a (CD24a antigen): experiment (PMID 25897018)

Papers: Identification and genetic manipulation of human and mouse oesophageal stem cells. Gut 2015 (PMID 25897018)
